Organism: Homo sapiens
Source: Enrichr library Virus-Host PPI P-HIPSTer 2020
Set type: human proteins that interact, or are predicted to interact, with a virus or viral protein
Resource: http://phipster.org/

Genes (31):
BAG3, CCL11, CCL13, CCL14, CCL2, CCL22, CCL26, CCL3, CCL3L1, CCL4, CCL4L1, CCL7, CCL8, CTNNB1, FN1, GRB2, ITGA4, RB1, RBL1, SFN, SQSTM1, SRC, STAT1, STAT3, VCAM1,
YWHAB, YWHAE, YWHAG, YWHAH, YWHAQ, YWHAZ

Set: Ectromelia virus ERPV chemokine binding protein
